Pathway: BIOCARTA_INTRINSIC_PATHWAY
Species: Homo sapiens
Database: MSigDB C2, Enrichment Map gene sets

Genes (21):
- COL4A1 (collagen type IV alpha 1 chain)
- COL4A2 (collagen type IV alpha 2 chain)
- COL4A3 (collagen type IV alpha 3 chain)
- COL4A4 (collagen type IV alpha 4 chain)
- COL4A5 (collagen type IV alpha 5 chain)
- COL4A6 (collagen type IV alpha 6 chain)
- F10 (coagulation factor X)
- F11 (coagulation factor XI)
- F2 (coagulation factor II, thrombin)
- F2R (coagulation factor II thrombin receptor)
- F5 (coagulation factor V)
- F8 (coagulation factor VIII)
- F9 (coagulation factor IX)
- FGA (fibrinogen alpha chain)
- FGB (fibrinogen beta chain)
- KLKB1 (kallikrein B1)
- KNG1 (kininogen 1)
- PROC (protein C, inactivator of coagulation factors Va and VIIIa)
- PROS1 (protein S)
- SERPINC1 (serpin family C member 1)
- SERPING1 (serpin family G member 1)
